Structure: nose (part 2 of 3)
Species: Mus musculus
Database: Alliance of Genome Resources curated wild-type expression
Identifier: EMAPA:16542
Parent terms: is a sensory organ; part of head; part of olfactory system
Child terms with annotated genes: olfactory placode (183); nasal process (395); nasal pit (3199); nasal cavity (3287); nasal septum (398); vomeronasal organ (472); nasopharynx (51); naris (474); nasal capsule (78); nasal meatus (4); nasal mesenchyme (213); nasal epithelium (3298); olfactory migratory mass (13); nasal cartilage (51)
Aspect: anatomical structure
Further genes annotated only to more specific terms: 2676

Genes expressed here, continued:
- Fam114a2: (TS22, RNA in situ) PMID:14681479
- Fam124b: (TS20, immunohistochemistry) PMID:23285124
- Fars2: (TS22, RNA in situ) PMID:14681479
- Farsb (phenylalanyl-tRNA synthetase, beta subunit): (TS22, RNA in situ) PMID:14681479
- Fasn: (TS22, RNA in situ) PMID:14681479
- Fbln1: (TS26, RNA in situ) PMID:8850569; (TS26, immunohistochemistry) PMID:8850569
- Fbln2: (TS21, RNA in situ) PMID:8850569; (TS26, immunohistochemistry) PMID:8850569
- Fdft1: (TS22, RNA in situ) PMID:14681479
- Fdps: (TS22, RNA in situ) PMID:14681479
- Fgf1: (TS22, RNA in situ) PMID:14681479
- Fgf10: (TS19, RNA in situ) PMID:11165488; (TS22, RNA in situ) PMID:14681479
- Fgf11: (TS22, RNA in situ) PMID:14681479
- Fgf12: (TS22, RNA in situ) PMID:14681479
- Fgf13: (TS22, RNA in situ) PMID:14681479
- Fgf15 (fibroblast growth factor 15): (TS22, RNA in situ) PMID:14681479
- Fgf18: (TS22, RNA in situ) PMID:14681479
- Fgf2: (TS22, RNA in situ) PMID:14681479
- Fgf20: (TS22, RNA in situ) PMID:14681479
- Fgf7: (TS22, RNA in situ) PMID:14681479
- Fgf8: (TS15, RNA in situ) PMID:10381577; (TS15, RNA in situ) PMID:11641221; 3 more
- Fgf9: (TS19, RNA in situ) PMID:11165488; (TS22, RNA in situ) PMID:14681479
- Fgfr2: (TS22, RNA in situ) PMID:14681479
- Fgfr3 (fibroblast growth factor receptor 3): (TS22, RNA in situ) PMID:14681479
- Fgfr4: (TS22, RNA in situ) PMID:14681479; (TS22, RNA in situ) PMID:1723680
- Fh1: (TS22, RNA in situ) PMID:14681479
- Fhl1: (TS22, RNA in situ) PMID:14681479
- Fkbp3: (TS22, RNA in situ) PMID:14681479
- Flot1 (flotillin 1): (TS22, RNA in situ) PMID:14681479
- Flrt2: (TS21, RNA in situ) PMID:41253813; (TS17, RNA in situ) PMID:19635589; 2 more
- Fmo2: (TS22, RNA in situ) PMID:14681479
- Fn1: (TS20, immunohistochemistry) PMID:7958458
- Foxa1: (TS22, RNA in situ) PMID:14681479
- Foxa2: (TS23, immunohistochemistry) PMID:15567715; (TS26, immunohistochemistry) PMID:15567715
- Foxb2: (TS22, RNA in situ) PMID:14681479
- Foxc1: (TS20, RNA in situ) PMID:9545561; (TS20, RNA in situ) PMID:33667029
- Foxc2 (forkhead box C2): (TS22, RNA in situ) PMID:14681479; (TS20, RNA in situ) PMID:33667029; 1 more
- Foxd2: (TS22, RNA in situ) PMID:14681479; (TS19, RNA in situ) PMID:9510020
- Foxi1: (TS22, RNA in situ) PMID:14681479
- Foxj1: (TS22, RNA in situ) PMID:14681479
- Foxj2: (TS22, RNA in situ) PMID:14681479
- Foxm1: (TS22, RNA in situ) PMID:14681479
- Foxo3 (forkhead box O3): (TS22, RNA in situ) PMID:14681479
- Frat1: (TS27, knock-in reporter) PMID:10534617
- Frat2: (TS22, RNA in situ) PMID:14681479
- Frem1: (TS19, RNA in situ) PMID:19732862
- Frzb: (TS22, RNA in situ) PMID:14681479
- Fscn1: (TS20, RNA in situ) PMID:15465486; (TS22, RNA in situ) PMID:15465486; 2 more
- Fth1: (TS22, RNA in situ) PMID:14681479
- Fyn: (TS22, RNA in situ) PMID:14681479
- Fzd10: (TS22, RNA in situ) PMID:14681479
- Fzd3 (frizzled class receptor 3): (TS22, RNA in situ) PMID:14681479
- Fzd4: (TS22, RNA in situ) PMID:14681479
- Fzd6: (TS19, RNA in situ) PMID:18364260; (TS22, RNA in situ) PMID:14681479
- Fzd7 (frizzled class receptor 7): (TS22, RNA in situ) PMID:14681479
- Fzd8: (TS22, RNA in situ) PMID:14681479; (TS19, RNA in situ) PMID:18364260
- Fzd9: (TS17, RNA in situ) PMID:10198163; (TS19, RNA in situ) PMID:10198163
- G3bp1: (TS22, RNA in situ) PMID:14681479
- G6pc3: (TS22, RNA in situ) PMID:14681479
- G6pd2: (TS22, RNA in situ) PMID:14681479
- Gabpa: (TS22, RNA in situ) PMID:14681479; (TS15, RNA in situ) PMID:15656975; 1 more
- Gabpb1: (TS15, RNA in situ) PMID:15656975; (TS17, RNA in situ) PMID:15656975
- Gabrb1: (TS22, RNA in situ) PMID:14681479
- Gad1: (TS20, RNA in situ) PMID:8954733; (TS21, RNA in situ) PMID:8954733
- Gad2: (TS22, RNA in situ) PMID:14681479
- Gadd45g: (TS22, RNA in situ) PMID:14681479
- Gal: (TS21, RNA in situ) PMID:10803593; (TS22, RNA in situ) PMID:10803593
- Galm: (TS22, RNA in situ) PMID:14681479
- Galnt14: (TS22, RNA in situ) PMID:14681479
- Galnt17: (TS22, RNA in situ) PMID:14681479
- Galnt18: (TS22, RNA in situ) PMID:14681479
- Galnt3: (TS22, RNA in situ) PMID:14681479
- Galnt7: (TS22, RNA in situ) PMID:14681479
- Galnt9: (TS22, RNA in situ) PMID:14681479
- Gan: (TS22, RNA in situ) PMID:14681479
- Ganab: (TS22, RNA in situ) PMID:14681479
- Gapdh: (TS22, RNA in situ) PMID:14681479
- Gart: (TS22, RNA in situ) PMID:14681479
- Gas1: (TS22, RNA in situ) PMID:14681479
- Gas5: (TS22, RNA in situ) PMID:14681479
- Gata2: (TS21, knock-in reporter) PMID:16461905; (TS19, knock-in reporter) PMID:16461905
- Gata3: (TS20, RNA in situ) PMID:34272563
- Gbp2: (TS22, RNA in situ) PMID:14681479
- Gcat: (TS22, RNA in situ) PMID:14681479
- Gch1: (TS22, RNA in situ) PMID:14681479
- Gck: (TS22, RNA in situ) PMID:14681479
- Gclc: (TS22, RNA in situ) PMID:14681479
- Gcnt1: (TS22, RNA in situ) PMID:14681479
- Gcnt2 (glucosaminyl (N-acetyl) transferase 2): (TS22, RNA in situ) PMID:14681479
- Gdi2: (TS22, RNA in situ) PMID:14681479
- Gdnf: (TS22, RNA in situ) PMID:8808409; (TS23, RNA in situ) PMID:8808409
- Gfap: (TS22, RNA in situ) PMID:14681479; (TS21, immunohistochemistry) PMID:8887325
- Gfpt1: (TS22, RNA in situ) PMID:14681479
- Ggt7: (TS22, RNA in situ) PMID:14681479
- Ghitm: (TS22, RNA in situ) PMID:14681479
- Gins1: (TS22, RNA in situ) PMID:14681479
- Gja1: (TS22, RNA in situ) PMID:14681479
- Glis1: (TS22, RNA in situ) PMID:12042312
- Glrb: (TS22, RNA in situ) PMID:14681479
- Gls (glutaminase): (TS22, RNA in situ) PMID:14681479
- Glul (glutamate-ammonia ligase): (TS22, RNA in situ) PMID:14681479
- Gm20186: (TS22, RNA in situ) PMID:14681479
- Gmppb: (TS22, RNA in situ) PMID:14681479
- Gmpr (guanosine monophosphate reductase): (TS22, RNA in situ) PMID:14681479
- Gmps: (TS22, RNA in situ) PMID:14681479
- Gnai2: (TS22, RNA in situ) PMID:14681479
- Gnao1: (TS22, RNA in situ) PMID:14681479
- Gnmt: (TS22, RNA in situ) PMID:14681479
- Gnpat (glyceronephosphate O-acyltransferase): (TS22, RNA in situ) PMID:14681479
- Gnpnat1: (TS22, RNA in situ) PMID:14681479
- Gnrh1: (TS19, immunohistochemistry) PMID:15788771; (TS21, RNA in situ) PMID:18948403; 23 more
- Golga4: (TS22, RNA in situ) PMID:14681479
- Got1: (TS22, RNA in situ) PMID:14681479
- Got2: (TS22, RNA in situ) PMID:14681479
- Gpam: (TS22, RNA in situ) PMID:14681479
- Gpd2: (TS22, RNA in situ) PMID:14681479
- Gpi1: (TS22, RNA in situ) PMID:14681479
- Gpr101: (TS22, RNA in situ) PMID:14681479
- Gpr173: (TS20, RT-PCR) PMID:23321696
- Gpt: (TS22, RNA in situ) PMID:14681479
- Gpt2: (TS22, RNA in situ) PMID:14681479
- Gpx1: (TS22, RNA in situ) PMID:14681479
- Gpx2: (TS22, RNA in situ) PMID:14681479
- Gpx6: (TS22, RNA in situ) PMID:14681479
- Gpx7: (TS23, RNA in situ) PMID:21267068
- Grb2: (TS27, RNA in situ) PMID:7689150
- Grhl2: (TS22, RNA in situ) PMID:14681479
- Grp: (TS22, RNA in situ) PMID:14681479
- Gsc: (TS22, RNA in situ) PMID:8101169
- Gss (glutathione synthetase): (TS22, RNA in situ) PMID:14681479
- Gsta3: (TS22, RNA in situ) PMID:14681479
- Gsta4: (TS22, RNA in situ) PMID:14681479
- Gstm1: (TS22, RNA in situ) PMID:14681479
- Gstm2: (TS22, RNA in situ) PMID:14681479
- Gstm4: (TS22, RNA in situ) PMID:14681479
- Gstm5: (TS22, RNA in situ) PMID:14681479
- Gstm7: (TS22, RNA in situ) PMID:14681479
- Gsto1: (TS22, RNA in situ) PMID:14681479
- Gstz1: (TS22, RNA in situ) PMID:14681479
- Gsx1: (TS22, RNA in situ) PMID:14681479
- Gtf2e1 (general transcription factor II E, polypeptide 1 (alpha subunit)): (TS22, RNA in situ) PMID:14681479
- Gtf3c2: (TS22, RNA in situ) PMID:14681479
- Gucy1b1: (TS22, RNA in situ) PMID:14681479
- Guk1: (TS22, RNA in situ) PMID:14681479
- Gusb: (TS22, RNA in situ) PMID:14681479
- Gys1: (TS22, RNA in situ) PMID:14681479
- H2bc4: (TS22, RNA in situ) PMID:14681479
- Hadh: (TS22, RNA in situ) PMID:14681479
- Hadha: (TS22, RNA in situ) PMID:14681479
- Hagh: (TS22, RNA in situ) PMID:14681479
- Hap1: (TS22, RNA in situ) PMID:14681479
- Hars1: (TS22, RNA in situ) PMID:14681479
- Haus6 (HAUS augmin-like complex, subunit 6): (TS22, RNA in situ) PMID:14681479
- Hecw1: (TS22, RNA in situ) PMID:14681479
- Hes1: (TS20, RNA in situ) PMID:11934853
- Hes3: (TS22, RNA in situ) PMID:14681479
- Hes6: (TS22, RNA in situ) PMID:14681479
- Hgd: (TS22, RNA in situ) PMID:14681479
- Hic1: (TS21, knock-in reporter) PMID:21309068; (TS20, knock-in reporter) PMID:21309068
- Hip1r: (TS25, RNA in situ) PMID:24712472; (TS23, immunohistochemistry) PMID:24712472
- Hipk2: (TS22, RNA in situ) PMID:14681479
- Hk1: (TS22, RNA in situ) PMID:14681479
- Hk2: (TS22, RNA in situ) PMID:14681479
- Hlf: (TS22, RNA in situ) PMID:14681479
- Hmbs: (TS22, RNA in situ) PMID:14681479
- Hmgcs1: (TS22, RNA in situ) PMID:14681479
- Hmgn1: (TS22, RNA in situ) PMID:14681479
- Hmox2: (TS22, RNA in situ) PMID:14681479
- Hnrnpdl: (TS22, RNA in situ) PMID:14681479
- Homer1 (homer scaffolding protein 1): (TS22, RNA in situ) PMID:14681479
- Hoxa2: (TS22, RNA in situ) PMID:14681479
- Hpgd: (TS22, RNA in situ) PMID:14681479
- Hpgds: (TS22, RNA in situ) PMID:14681479
- Hprt1: (TS22, RNA in situ) PMID:14681479
- Hs3st3a1: (TS22, RNA in situ) PMID:14681479
- Hs6st1: (TS22, RNA in situ) PMID:14681479
- Hsd11b1: (TS22, RNA in situ) PMID:14681479
- Hsd17b12: (TS22, RNA in situ) PMID:14681479
- Hspb8: (TS22, RNA in situ) PMID:14681479
- Hyal3: (TS22, RNA in situ) PMID:14681479
- Iars1: (TS22, RNA in situ) PMID:14681479
- Iars2: (TS22, RNA in situ) PMID:14681479
- Icmt: (TS22, RNA in situ) PMID:14681479
- Ide: (TS22, RNA in situ) PMID:14681479
- Idh1: (TS22, RNA in situ) PMID:14681479
- Idh2: (TS22, RNA in situ) PMID:14681479
- Idh3a: (TS22, RNA in situ) PMID:14681479
- Idh3b (isocitrate dehydrogenase 3 (NAD+) beta): (TS22, RNA in situ) PMID:14681479
- Idh3g: (TS22, RNA in situ) PMID:14681479
- Idi1: (TS22, RNA in situ) PMID:14681479
- Ifngr2: (TS22, RNA in situ) PMID:14681479
- Igf2: (TS22, RNA in situ) PMID:14681479
- Il10rb: (TS22, RNA in situ) PMID:14681479
- Impa1: (TS22, RNA in situ) PMID:14681479
- Impa2: (TS22, RNA in situ) PMID:14681479
- Impdh2: (TS22, RNA in situ) PMID:14681479
- Inpp1: (TS22, RNA in situ) PMID:14681479
- Inpp5a (inositol polyphosphate-5-phosphatase A): (TS22, RNA in situ) PMID:14681479
- Insm1: (TS22, RNA in situ) PMID:14681479
- Ip6k1: (TS22, RNA in situ) PMID:14681479
- Ip6k2: (TS22, RNA in situ) PMID:14681479
- Irx1: (TS21, RNA in situ) PMID:10704856; (TS22, RNA in situ) PMID:14681479
- Irx2: (TS22, RNA in situ) PMID:14681479
- Isl1: (TS22, RNA in situ) PMID:14681479
- Itga3: (TS22, RNA in situ) PMID:14681479
- Itgb5: (TS20, RNA in situ) PMID:11936189
- Itpa: (TS22, RNA in situ) PMID:14681479
- Itsn1: (TS22, RNA in situ) PMID:14681479
- Jade3 (jade family PHD finger 3): (TS22, RNA in situ) PMID:14681479
- Jag1: (TS20, RNA in situ) PMID:11934853
- Jarid2: (TS22, RNA in situ) PMID:14681479
- Kcne2: (TS22, RNA in situ) PMID:14681479
- Kcnip2: (TS22, RNA in situ) PMID:14681479
- Kcnj15: (TS22, RNA in situ) PMID:14681479
- Kcnn4: (TS22, RNA in situ) PMID:14681479
- Kdm1b: (TS22, RNA in situ) PMID:14681479
- Kif11: (TS22, RNA in situ) PMID:14681479
- Kif15: (TS22, RNA in situ) PMID:14681479
- Kif4: (TS22, RNA in situ) PMID:14681479
- Kif5a: (TS22, RNA in situ) PMID:14681479
- Kif5b (kinesin family member 5B): (TS22, RNA in situ) PMID:14681479
- Kifc1: (TS22, RNA in situ) PMID:14681479
- Kifc2: (TS22, RNA in situ) PMID:14681479
- Kifc5b: (TS22, RNA in situ) PMID:14681479
- Kiss1r: (TS22, RNA in situ) PMID:18948403; (TS21, RNA in situ) PMID:24130552; 1 more
- Kit: (TS22, RNA in situ) PMID:14681479
- Kitl: (TS22, RNA in situ) PMID:14681479
- Klf2: (TS22, RNA in situ) PMID:14681479
- Kmt2b: (TS22, RNA in situ) PMID:14681479
- Kmt5c: (TS22, RNA in situ) PMID:14681479
- Kpna2: (TS22, RNA in situ) PMID:14681479
- Kpna4: (TS22, RNA in situ) PMID:14681479
- Kremen1: (TS15, RNA in situ) PMID:11267660; (TS22, RNA in situ) PMID:14681479; 1 more
- Kremen2: (TS17, RNA in situ) PMID:12421700
- Krt1: (TS21, RNA in situ) PMID:7525178
- Krt10: (TS21, RNA in situ) PMID:7525178
- Krt8: (TS15, immunohistochemistry) PMID:8651505
- Krtdap: (TS22, RNA in situ) PMID:17330888
- Kyat1: (TS22, RNA in situ) PMID:14681479
- L1cam: (TS22, RNA in situ) PMID:14681479
- L3mbtl1: (TS22, RNA in situ) PMID:14681479
- Lamc1: (TS22, RNA in situ) PMID:14681479
- Lancl1: (TS22, RNA in situ) PMID:14681479
- Lap3: (TS22, RNA in situ) PMID:14681479
- Lars1: (TS22, RNA in situ) PMID:14681479
- Ldb3: (TS22, RNA in situ) PMID:14681479
- Ldha: (TS22, RNA in situ) PMID:14681479
- Ldhb: (TS22, RNA in situ) PMID:14681479
- Ldhc: (TS22, RNA in situ) PMID:14681479
- Lgr5: (TS20, RNA in situ) PMID:9920770; (TS21, RNA in situ) PMID:9920770
- Lhx2: (TS22, RNA in situ) PMID:14681479
- Lhx6: (TS22, RNA in situ) PMID:14681479
- Lif: (TS20, RT-PCR) PMID:17299136
- Lig1: (TS22, RNA in situ) PMID:14681479
- Limk1: (TS24, immunohistochemistry) PMID:21167960; (TS20, immunohistochemistry) PMID:21167960; 1 more
- Lipg: (TS22, RNA in situ) PMID:14681479
- Llgl1: (TS22, RNA in situ) PMID:14681479
- Lmo1: (TS22, RNA in situ) PMID:14681479
- Lmo2: (TS22, RNA in situ) PMID:14681479
- Loricrin: (TS21, RNA in situ) PMID:7525178
- Lox: (TS22, RNA in situ) PMID:14681479
- Lpar1: (TS20, RNA in situ) PMID:18924241
- Lpar2: (TS20, RNA in situ) PMID:18924241
- Lpar3: (TS20, RNA in situ) PMID:18924241
- Lpar4 (lysophosphatidic acid receptor 4): (TS20, RNA in situ) PMID:18924241; (TS20, RNA in situ) PMID:20713964
- Lpcat4: (TS22, RNA in situ) PMID:14681479
- Lpgat1 (lysophosphatidylglycerol acyltransferase 1): (TS22, RNA in situ) PMID:14681479
- Lrig1: (TS22, RNA in situ) PMID:14681479
- Lrp5: (TS22, RNA in situ) PMID:14681479
- Lrp6: (TS22, RNA in situ) PMID:14681479
- Lsamp: (TS22, RNA in situ) PMID:14681479
- Lss: (TS22, RNA in situ) PMID:14681479; (TS15, RNA in situ) PMID:12466855
- Lta4h: (TS22, RNA in situ) PMID:14681479
- Mab21l1 (mab-21-like 1): (TS22, RNA in situ) PMID:10349626
- Macroh2a1: (TS22, RNA in situ) PMID:14681479
- Mafg: (TS22, RNA in situ) PMID:14681479
- Mageh1: (TS22, RNA in situ) PMID:14681479
- Man1a2: (TS22, RNA in situ) PMID:14681479
- Man2b1: (TS22, RNA in situ) PMID:14681479
- Maoa: (TS22, RNA in situ) PMID:14681479
- Maob: (TS22, RNA in situ) PMID:14681479
- Map2k1: (TS22, RNA in situ) PMID:14681479
- Map2k2: (TS22, RNA in situ) PMID:14681479
- Map2k3: (TS22, RNA in situ) PMID:14681479
- Map2k4: (TS22, RNA in situ) PMID:14681479
- Map2k6: (TS22, RNA in situ) PMID:14681479
- Map3k12: (TS22, RNA in situ) PMID:14681479
- Map3k14: (TS22, RNA in situ) PMID:14681479
- Map3k2: (TS22, RNA in situ) PMID:14681479
- Map3k5: (TS22, RNA in situ) PMID:14681479
- Map3k7: (TS21, immunohistochemistry) PMID:12711537
- Map4k3: (TS22, RNA in situ) PMID:14681479
- Mapk1: (TS22, RNA in situ) PMID:14681479
- Mapk3: (TS22, RNA in situ) PMID:14681479
- Mapk6: (TS22, RNA in situ) PMID:14681479
- Mapk8ip2: (TS22, RNA in situ) PMID:14681479
- Mapt: (TS20, immunohistochemistry) PMID:8887325
- Marcksl1: (TS22, RNA in situ) PMID:14681479
- Mars1: (TS22, RNA in situ) PMID:14681479
- Mat2b: (TS22, RNA in situ) PMID:14681479
- Matn4: (TS22, immunohistochemistry) PMID:11279097
- Mau2: (TS22, RNA in situ) PMID:14681479
- Mboat1: (TS22, RNA in situ) PMID:14681479
- Mbp: (TS19, immunohistochemistry) PMID:9736652
- Mccc1: (TS22, RNA in situ) PMID:14681479
- Mcm5: (TS22, RNA in situ) PMID:14681479
- Mcm7: (TS22, RNA in situ) PMID:14681479
- Mdh1: (TS22, RNA in situ) PMID:14681479
- Mdh2: (TS22, RNA in situ) PMID:14681479
- Mdk: (TS24, RNA in situ) PMID:7867507; (TS22, RNA in situ) PMID:14681479
- Mdm2: (TS22, western) PMID:9651526
- Mecom: (TS22, RNA in situ) PMID:14681479
- Mecp2: (TS22, RNA in situ) PMID:14681479
- Med14: (TS22, RNA in situ) PMID:14681479
- Meis2: (TS22, RNA in situ) PMID:14681479
- Melk: (TS22, RNA in situ) PMID:14681479
- Memo1: (TS22, RNA in situ) PMID:14681479
- Mettl2: (TS22, RNA in situ) PMID:14681479
- Mettl6: (TS22, RNA in situ) PMID:14681479
- Mfng: (TS22, RNA in situ) PMID:14681479
- Mgat4a: (TS22, RNA in situ) PMID:14681479
- Mgat4b: (TS22, RNA in situ) PMID:14681479
- Mgat5: (TS22, RNA in situ) PMID:14681479
- Mgst1: (TS22, RNA in situ) PMID:14681479
- Mgst3: (TS22, RNA in situ) PMID:14681479
- Mia3: (TS22, RNA in situ) PMID:14681479
- Mid2: (TS22, RNA in situ) PMID:14681479
- Mif: (TS22, RNA in situ) PMID:14681479
- Minpp1: (TS22, RNA in situ) PMID:14681479
- Mir205 (microRNA 205): (TS21, RNA in situ) PMID:26864490; (TS22, RNA in situ) PMID:26864490
- Mir23b (microRNA 23b): (TS20, RNA in situ) PMID:27471470
- Mirc13: (TS19, knock-in reporter) PMID:22570807
- Mis18a: (TS22, RNA in situ) PMID:14681479
- Mki67 (antigen identified by monoclonal antibody Ki 67): (TS22, RNA in situ) PMID:14681479
- Mknk1: (TS22, RNA in situ) PMID:14681479
- Mlxipl: (TS22, RNA in situ) PMID:14681479
- Mlycd: (TS22, RNA in situ) PMID:14681479
- Mmp15: (TS22, RNA in situ) PMID:14681479
- Mmp17: (TS22, knock-in reporter) PMID:28926609
- Msmo1: (TS22, RNA in situ) PMID:14681479
- Msto1: (TS22, RNA in situ) PMID:14681479
- Msx1: (TS18, RNA in situ) PMID:11091089
- mt-Atp6: (TS22, RNA in situ) PMID:14681479
- mt-Co3: (TS22, RNA in situ) PMID:14681479
- Mtap: (TS22, RNA in situ) PMID:14681479
- Mtcl3: (TS22, RNA in situ) PMID:14681479
- Mtf2: (TS22, RNA in situ) PMID:14681479
- Mthfd1: (TS22, RNA in situ) PMID:14681479
- Mthfd1l: (TS22, RNA in situ) PMID:14681479
- Mthfd2: (TS22, RNA in situ) PMID:14681479
- Mthfr: (TS22, RNA in situ) PMID:14681479
- Mthfs: (TS22, RNA in situ) PMID:14681479
- Mthfsl: (TS22, RNA in situ) PMID:14681479
- Mtmr1: (TS22, RNA in situ) PMID:14681479
- Mtmr6 (myotubularin related protein 6): (TS22, RNA in situ) PMID:14681479
- Mtmr7 (myotubularin related protein 7): (TS22, RNA in situ) PMID:14681479
- Mtpn (myotrophin): (TS22, RNA in situ) PMID:14681479
- Mvk: (TS22, RNA in situ) PMID:14681479
- Mxd1: (TS22, RNA in situ) PMID:14681479
- Myb: (TS22, RNA in situ) PMID:14681479
- Mybbp1a (MYB binding protein (P160) 1a): (TS22, RNA in situ) PMID:14681479
- Mybl1: (TS22, RNA in situ) PMID:14681479
- Mylip (myosin regulatory light chain interacting protein): (TS22, RNA in situ) PMID:14681479
- Naa50: (TS22, RNA in situ) PMID:14681479
- Nars1: (TS22, RNA in situ) PMID:14681479
- Ncam1 (neural cell adhesion molecule 1): (TS23, immunohistochemistry) PMID:10842061; (TS21, immunohistochemistry) PMID:17880938
- Ncam2 (neural cell adhesion molecule 2): (TS22, RNA in situ) PMID:14681479
- Ncoa6 (nuclear receptor coactivator 6): (TS22, RNA in situ) PMID:14681479
- Ndel1: (TS22, RNA in situ) PMID:14681479
- Ndn: (TS22, RNA in situ) PMID:14681479
- Ndrg1: (TS20, RNA in situ) PMID:10581191
- Ndrg2: (TS22, RNA in situ) PMID:14681479
- Ndufa10: (TS22, RNA in situ) PMID:14681479
- Ndufab1: (TS22, RNA in situ) PMID:14681479
- Ndufb3: (TS22, RNA in situ) PMID:14681479
- Ndufs1: (TS22, RNA in situ) PMID:14681479
- Ndufs2: (TS22, RNA in situ) PMID:14681479
- Ndufs4: (TS22, RNA in situ) PMID:14681479
- Negr1: (TS22, RNA in situ) PMID:14681479; (TS20, RNA in situ) PMID:39349721
- Nek6: (TS22, RNA in situ) PMID:14681479
- Nek7: (TS22, RNA in situ) PMID:14681479
- Nell2: (TS22, RNA in situ) PMID:30881290
- Neo1: (TS23, RNA in situ) PMID:9264410; (TS22, RNA in situ) PMID:14681479
- Neurl1a: (TS26, RNA in situ) PMID:11997106
- Neurod1: (TS22, RNA in situ) PMID:14681479
- Neurog1: (TS22, RNA in situ) PMID:14681479
- Nfe2l2: (TS22, RNA in situ) PMID:14681479
- Nfia: (TS22, RNA in situ) PMID:14681479
- Nfix: (TS22, RNA in situ) PMID:14681479
- Nfkb1: (TS22, RNA in situ) PMID:14681479
- Nfrkb: (TS22, RNA in situ) PMID:14681479
- Nfs1: (TS22, RNA in situ) PMID:14681479
- Nipbl: (TS22, RNA in situ) PMID:14681479
- Nkx2-1: (TS22, RNA in situ) PMID:14681479
- Nkx2-4: (TS22, RNA in situ) PMID:14681479
- Nme3: (TS22, RNA in situ) PMID:14681479
- Nme7: (TS22, RNA in situ) PMID:14681479
- Nos1: (TS22, RNA in situ) PMID:14681479
- Notch1 (notch 1): (TS27, RNA in situ) PMID:7918097; (TS23, RNA in situ) PMID:7918097
- Notch2: (TS23, RNA in situ) PMID:7918097
- Notch3 (notch 3): (TS23, RNA in situ) PMID:7918097; (TS22, RNA in situ) PMID:14681479
- Npas3: (TS20, RNA in situ) PMID:10534623
- Npr2: (TS22, RNA in situ) PMID:14681479
- Nr1d2: (TS22, RNA in situ) PMID:14681479
- Nr2e1: (TS22, RNA in situ) PMID:14681479
- Nr2f6: (TS22, RNA in situ) PMID:14681479
- Nrcam: (TS22, RNA in situ) PMID:14681479
- Nrip1: (TS22, RNA in situ) PMID:14681479
- Nrp1: (TS20, immunohistochemistry) PMID:8748368; (TS20, RNA in situ) PMID:8748368
- Nrtn: (TS22, RNA in situ) PMID:14681479
- Ntan1 (N-terminal Asn amidase): (TS22, RNA in situ) PMID:14681479
- Ntf3: (TS22, RNA in situ) PMID:14681479
- Ntmt1: (TS20, RNA in situ) PMID:39349721
- Nudc: (TS22, RNA in situ) PMID:14681479
- Nudt2: (TS22, RNA in situ) PMID:14681479
- Nudt21: (TS22, RNA in situ) PMID:14681479
- Nuf2: (TS22, RNA in situ) PMID:14681479
- Ocln: (TS22, RNA in situ) PMID:14681479
- Odc1: (TS22, RNA in situ) PMID:14681479
- Ofcc1: (TS22, RNA in situ) PMID:19766735
- Ogdh: (TS22, RNA in situ) PMID:14681479
- Ogt: (TS22, RNA in situ) PMID:14681479
- Omp: (TS28, immunohistochemistry) PMID:19302145
- Ooep: (TS22, RNA in situ) PMID:14681479
- Opcml: (TS20, RNA in situ) PMID:39349721
- Os9 (amplified in osteosarcoma): (TS22, RNA in situ) PMID:14681479
- Osmr: (TS27, RNA in situ) PMID:12049776
- Otp: (TS22, RNA in situ) PMID:14681479
- Otx1: (TS22, RNA in situ) PMID:14681479
- Otx2: (TS22, RNA in situ) PMID:14681479; (TS20, immunohistochemistry) PMID:8887325; 2 more
- Pafah1b1: (TS22, RNA in situ) PMID:14681479
- Pafah1b2: (TS22, RNA in situ) PMID:14681479
- Paics (phosphoribosylaminoimidazole carboxylase, phosphoribosylaminoribosylaminoimidazole, succinocarboxamide synthetase): (TS22, RNA in situ) PMID:14681479
- Pak1: (TS22, RNA in situ) PMID:14681479
- Pak4: (TS22, RNA in situ) PMID:14681479
- Pank1: (TS22, RNA in situ) PMID:14681479
- Papola: (TS22, RNA in situ) PMID:14681479
- Pappa: (TS22, RNA in situ) PMID:14973274
- Papss1: (TS22, RNA in situ) PMID:14681479
- Papss2: (TS24, RNA in situ) PMID:17436279; (TS21, RNA in situ) PMID:17436279; 3 more
- Parva: (TS22, RNA in situ) PMID:14681479
- Patz1: (TS22, RNA in situ) PMID:14681479
- Pax3: (TS21, RNA in situ) PMID:2022185; (TS23, RNA in situ) PMID:21267068
- Pax6: (TS16, RNA in situ) PMID:7789273; (TS22, RNA in situ) PMID:14681479; 3 more
- Pax7: (TS22, RNA in situ) PMID:14681479; (TS22, RNA in situ) PMID:1982921; 1 more
- Pax9: (TS20, RNA in situ) PMID:11641221
- Paxbp1: (TS22, RNA in situ) PMID:14681479
- Pbk: (TS22, RNA in situ) PMID:14681479
- Pcbp3: (TS22, RNA in situ) PMID:14681479
- Pcca (propionyl-Coenzyme A carboxylase, alpha polypeptide): (TS22, RNA in situ) PMID:14681479
- Pcdh15: (TS24, RNA in situ) PMID:11429292
- Pcdh17: (TS22, RNA in situ) PMID:14681479
